LINC01565 (Homo sapiens): relations recorded in MSigDB transcription factor motif sets

LINC01565 has its expression controlled by AR; CRX; ELK1; ESR1; ETS1; ETS2; IRF8; LEF1; MEIS1; MYOD1; NR3C1; POU1F1; TCF3; TP53; VSX1.